Gene list: spots complex
Species: Homo sapiens
Database: Harmonizome dataset COMPARTMENTS Text-mining Protein Localization Evidence Scores
Description: A multiprotein complex at least composed of serine palmitoyltransferases and ORM proteins (known as ORMDL proteins in mammals and other higher vertebrates) that plays a key role in sphingolipid homeostasis. (Gene Ontology, GO_0035339)
Set type: cellular component
Association: protein-cellular component associations from automated text-mining of biomedical literature
Measurement: association by text-mining

Genes (21):
- STAC3 (SH3 and cysteine rich domain 3)
- POPDC1 (popeye domain cAMP effector 1)
- ENAM (enamelin)
- DAG1 (dystroglycan 1)
- UTRN (utrophin)
- NCR3 (natural cytotoxicity triggering receptor 3)
- CYP2D6 (cytochrome P450 family 2 subfamily D member 6 (gene/pseudogene))
- ASRGL1 (asparaginase and isoaspartyl peptidase 1)
- FGD1 (FYVE, RhoGEF and PH domain containing 1)
- APBB1 (amyloid beta precursor protein binding family B member 1)
- MUSK (muscle associated receptor tyrosine kinase)
- CASP8 (caspase 8)
- PDPN (podoplanin)
- RALA (RAS like proto-oncogene A)
- NEB (nebulin)
- DMD (dystrophin)
- FADD (Fas associated via death domain)
- LRP2 (LDL receptor related protein 2)
- EZR (ezrin)
- LTF (lactotransferrin)
- FASLG (Fas ligand)
